Organism: Mus musculus
Source: miEAA, GO Annotations indirect mature

microRNAs (103):
- mmu-miR-132-3p
- mmu-miR-155-3p
- mmu-miR-467f
- mmu-miR-1195
- mmu-miR-149-5p
- mmu-miR-30e-5p
- mmu-miR-190a-5p
- mmu-miR-292a-3p
- mmu-miR-741-3p
- mmu-miR-291b-5p
- mmu-miR-543-3p
- mmu-miR-495-3p
- mmu-miR-135b-5p
- mmu-miR-7078-3p
- mmu-miR-466i-3p
- mmu-miR-3074-1-3p
- mmu-miR-129-5p
- mmu-miR-290a-3p
- mmu-miR-3065-5p
- mmu-miR-30c-5p
- mmu-miR-466m-3p
- mmu-miR-128-3p
- mmu-miR-10a-5p
- mmu-miR-742-3p
- mmu-miR-1927
- mmu-miR-425-5p
- mmu-miR-16-5p
- mmu-miR-362-3p
- mmu-miR-466q
- mmu-miR-362-5p
- mmu-miR-465c-5p
- mmu-miR-183-5p
- mmu-miR-804
- mmu-miR-202-5p
- mmu-miR-759
- mmu-miR-15a-5p
- mmu-let-7b-5p
- mmu-miR-330-5p
- mmu-miR-30b-5p
- mmu-miR-3110-5p
- mmu-miR-340-5p
- mmu-miR-339-5p
- mmu-miR-135a-5p
- mmu-miR-1a-3p
- mmu-miR-335-3p
- mmu-miR-1188-5p
- mmu-miR-5125
- mmu-miR-17-5p
- mmu-miR-9-5p
- mmu-miR-290a-5p
- mmu-miR-463-3p
- mmu-miR-455-5p
- mmu-miR-301b-3p
- mmu-miR-378a-3p
- mmu-miR-694
- mmu-miR-1199-5p
- mmu-miR-412-3p
- mmu-miR-223-3p
- mmu-miR-466d-5p
- mmu-miR-195a-5p
- mmu-miR-665-3p
- mmu-miR-466f-3p
- mmu-miR-10b-5p
- mmu-miR-654-5p
- mmu-miR-34b-5p
- mmu-miR-292a-5p
- mmu-miR-324-3p
- mmu-miR-15b-5p
- mmu-miR-466o-3p
- mmu-miR-3105-3p
- mmu-miR-3102-5p
- mmu-miR-3089-5p
- mmu-miR-326-3p
- mmu-miR-876-5p
- mmu-miR-30d-5p
- mmu-miR-181a-5p
- mmu-miR-343
- mmu-miR-465a-5p
- mmu-miR-465b-5p
- mmu-miR-875-3p
- mmu-miR-291a-5p
- mmu-miR-30b-3p
- mmu-miR-669c-3p
- mmu-miR-384-5p
- mmu-miR-329-3p
- mmu-miR-466l-5p
- mmu-miR-669k-3p
- mmu-miR-212-3p
- mmu-miR-466k
- mmu-miR-1983
- mmu-miR-26a-5p
- mmu-miR-466i-5p
- mmu-miR-1192
- mmu-miR-669h-3p
- mmu-miR-5135
- mmu-miR-706
- mmu-miR-3062-5p
- mmu-miR-30a-5p
- mmu-miR-541-5p
- mmu-miR-297a-5p
- mmu-miR-467a-5p
- mmu-miR-322-5p
- mmu-miR-380-3p

microRNA set: protein folding (GO:0006457)
